Disease: hereditary spastic paraplegia 12
Species: Caenorhabditis elegans
Database: Alliance of Genome Resources disease annotations
Description: A hereditary spastic paraplegia that has material basis in mutation in the RTN2 gene on chromosome 19q13.
Identifier: DOID:0110765
Synonyms: autosomal dominant spastic paraplegia 12; autosomal dominant spastic paraplegia type 12; RTN2-RELATED CONDITION; SPG12
Parent terms: is a autosomal dominant disease; is a hereditary spastic paraplegia
Evidence codes: IEA electronic annotation

Associated genes (1):
- ret-1 (Reticulon-like protein): implicated via orthology, IEA based on Rtnl1 (Dme)
